Organism: Rattus norvegicus
Source: Rat Genome Database disease ontology annotations
Evidence codes: ISO sequence orthology

Genes annotated directly (1):
- Mto1 (mitochondrial tRNA translation optimization 1): ISO from OMIM; ISO from ClinVar PMID:16199547

Disease: combined oxidative phosphorylation deficiency 10
A combined oxidative phosphorylation deficiency characterized by hypertrophic cardiomyopathy and lactic acidosis that has material basis in homozygous or compound heterozygous mutation in the MTO1 gene on chromosome 6q13.
Identifier: DOID:0111480
Synonyms: COXPD10; infantile hypertrophic mitochondrial cardiomyopathy, and lactic acidosis; mitochondrial hypertrophic cardiomyopathy with lactic acidosis due to MTO1 deficiency; MTO1-RELATED CONDITION
Parent terms: is a autosomal recessive disease; is a combined oxidative phosphorylation deficiency
